Life stage: 312 min post first-cleavage Ce
Species: Caenorhabditis elegans
Database: WormBase development annotations
Description: The time period encompassing the 312nd minute post first cleavage at 20 Centigrade with respect to Sulston's lineage tree.
Identifier: WBls:0000423
Parent terms: is a occurrent; is a C. elegans life stage occurring during enclosing embryo; part of enclosing embryo Ce

Genes expressed at this stage: WBPaper00040986 (71):
alr-1, ama-1, attf-4, B0310.2, C25D7.10, C50F7.5, cdc-5L, ceh-16, ceh-21, ceh-32, ceh-41, ceh-43, ceh-6, cep-1, cnd-1, dhhc-10, die-1, dpy-31, dsl-1, eef-1A.1, egl-27, egl-5, elt-1, elt-6, eor-1,
F16B12.6, F21D5.9, fkh-4, gadr-1, ges-1, glp-1, lin-11, lin-26, lin-32, lin-39, lsy-27, mab-5, madf-10, mir-57, mnm-2, moe-3, myrf-2, nfyb-1, nhr-171, nhr-23, nhr-25, nhr-49, nhr-68, nhr-69, pal-1,
pbrm-1, pgp-3, pha-4, R144.3, rad-54.L2, rbm-26, saeg-2, sdz-28, sma-9, sup-37, swsn-7, T22C8.3, tbx-11, tbx-8, tbx-9, tlp-1, tps-2, ttx-3, unc-130, vab-7, zip-8
